Decreased Eosinophil Cell Number MP:0005012
Mus musculus, Enrichr library MGI Mammalian Phenotype Level 4 2024

Set type: genes associated with a phenotype
Resource: http://www.informatics.jax.org/

Genes (59):
Abcc5 Acvr2a Adss2 Atp5mg Bhlhe41 C1ql3 C3ar1 Ccdc198 Ccl11 Ccr3 Cd300a Cd34 Cebpe Cib1 Clic5 Ccr4 Csf2rb Csf3 Cyth2 Dnal1 Ep300 Fas Fech Gadd45a Galnt1
Gata1 Gigyf2 Gnai2 Gnao1 Has1 Il13 Il17rb Il1r1 Il1rl1 Il21r Il33 Il4 Il5 Itgam Itgb7 Kiss1r Klhl6 Lratd2 Lrrk1 Ltb4r1 Mif Mir142 Msn Myb Nos2
Pebp1 Pla2g10 Riox2 Socs1 Tbk1 Trib1 Wac Wfdc2 ZNF493
